# ZNF207 (zinc finger protein 207)

Organism: Homo sapiens
Source: ChEA3 tissue library, heart
Content: genes co-expressed with the factor in samples of this tissue

Co-expressed genes (300):
RBM12, CPSF6, ARID2, NUP153, ICE2, DMTF1, BAZ1B, SFPQ, SUDS3, HNRNPR, ZNF660, TOPBP1, CEP95, SETD2, DDX18, S100PBP, NUP155, TTC17, SUV39H2, ZNF195, FLVCR1, RBM26, DDX52, SP1, ZNF85,
NIPBL, ZSCAN25, XRCC2, FUBP1, SECISBP2, PBX1, XRCC5, CTNND1, ARHGAP32, TTI1, PDS5B, ZNF134, ZNF587, FIRRM, GEN1, REST, PWWP2A, PAXIP1, OTUD3, CENPC, KIAA0753, ZNF551, ZNF43, U2SURP, DDX55,
MCM8, IPO9, DICER1, CCNT2, NUP50, RAD54L2, SMARCAD1, MED28, SMC3, MSL2, PRPF38A, POLR2D, ZBTB34, ZNF623, CCDC14, BTBD7, MPHOSPH9, TCERG1, VEZT, POGK, ABI2, ZNF318, ZNF606, ZMYND8, MAPK8,
BMPR1A, CHD8, SLX4IP, CKAP5, TLK2, SNX5, SENP5, NCBP3, MED17, ZNF430, CSPP1, GXYLT1, SYNRG, ZNF35, ANAPC1, UTP20, ZNF708, SIN3A, PHACTR4, GPALPP1, KANSL1, LRP6, ZNF681, RNFT2, ZNF445,
SPIN1, CEP162, RFX3, GMPS, PPP4R3A, NFYA, WAPL, QSER1, MTF2, CSTF1, CPAP, USP7, ICE1, MIS18BP1, MTPAP, SMAD2, AGO1, PRR14L, ZNF714, CSE1L, CELF1, ZKSCAN3, ZNF138, TUT4, TAMM41,
USP42, ANGEL2, HMGXB4, ZGRF1, XRN2, ZBED4, ZNF678, ZNF107, CHD2, IREB2, ZNF644, DDX17, ZNF532, WDR35, CCDC77, LUC7L, HEATR6, LIN54, NCBP1, TMED8, MRPL42, APAF1, CCNJ, EMSY, SPICE1,
NUP160, MEIOC, MDM4, TP53BP1, CTCF, THOC1, SLC35B4, EZH2, SRD5A1, CFAP221, RFC5, RP11-382A20.3, TCF12, TIA1, BRIP1, CDKAL1, MSH6, ARHGAP19, PIK3C3, TPR, TTC3, KMT5B, ATP6V0A2, SF3B1, ZNF507,
NUP205, RFC3, MEX3C, POLE, SRSF7, TDG, ADAT2, NSD3, ZSCAN29, TJP1, SLC60A2, ZNF254, WDR19, LIFR, GPATCH2, POLD3, RTKN2, SCYL3, LSM14A, ZIK1, RUFY3, CNOT9, STRBP, RBL1, CHEK1,
CEP89, TNKS, DENND11, ZNF776, JMJD1C, MED1, CASP2, TPP2, WDR20, POU2F1, RBM23, ZNF93, SUPT20H, BRD8, SIMC1, MLLT10, TCF20, ANKRD17, ZBTB24, ZFP62, CENPP, GPBP1, ZNF473, SENP1, RCOR1,
EBLN2, ZSCAN12, CEP43, PRP4K, KDM6A, ELF2, MAGI3, ZNF451, ZNF852, AASDH, BCAS3, RNF168, AKAP5, ATF7IP, EIF4G2, HNRNPH1, ZNF426, WDR27, ZNF92, NDC1, CSTF3, MBTD1, ECD, UBXN7, ALG9,
TADA2A, UMPS, TAF1B, TMEM39A, EXOSC3, CCDC138, CBX5, BDP1, ALDH7A1, HIVEP1, FARP1, PGBD2, GINS1, CRKL, TMTC2, RBM28, RFWD3, CNOT1, JADE3, INTS2, GSTCD, FANCD2, ZNF124, PRPF8, ZNF737,
VPS54, KIF24, CNTRL, CLHC1, MAP2K4, FBXO5, ZNF3, MYO19, NOL9, ZNF480, DTL, RNF34, MBD5, SMC1A, ZNF334, RTTN, HTT, MID1, RANBP2, ATXN2, ZSCAN9, TMPO, LATS1, ATAD2B, RIMKLB
